Organism: Homo sapiens
Source: Harmonizome dataset CTD Gene-Chemical Interactions
Set type: chemical
Association: gene-chemical associations by manual literature curation
Measurement: association by literature curation

Genes (10):
- BAX (BCL2 associated X, apoptosis regulator)
- CDK1 (cyclin dependent kinase 1)
- CDKN1A (cyclin dependent kinase inhibitor 1A)
- BCL2 (BCL2 apoptosis regulator)
- CDK2 (cyclin dependent kinase 2)
- PARP1 (poly(ADP-ribose) polymerase 1)
- AR (androgen receptor)
- CASP3 (caspase 3)
- PCNA (proliferating cell nuclear antigen)
- RB1 (RB transcriptional corepressor 1)

Gene list: retigeric acid B
Link: http://ctdbase.org/detail.go?type=chem&acc=C540615
